# determination of affect

Organism: Canis lupus familiaris
Source: Gene Ontology annotations
Aspect: biological process
Evidence codes: IEA electronic annotation

Any process in which an emotional response is associated with a particular sensory stimulation.

Genes annotated directly (1):
- SHANK1 (SH3 and multiple ankyrin repeat domains 1): involved in, IEA

Identifier: GO:0050894
Parent terms: is a sensory processing
